Disease: Shwachman-Diamond syndrome
Species: Homo sapiens
Database: Orphanet rare diseases and associated genes
Description: Shwachman-Diamond syndrome (SDS) is a rare multisystemic syndrome characterized by chronic and usually mild neutropenia, pancreatic exocrine insufficiency associated with steatorrhea and growth failure, skeletal dysplasia with short stature, and an increased risk of bone marrow aplasia or leukemic transformation.
Identifier: ORPHA:811
Parent terms: is a Multiple metaphyseal dysplasia; is a Multiple congenital anomalies/dysmorphic syndrome-intellectual disability; is a Rare pancreatic disease; is a Genetic multiple congenital anomalies/dysmorphic syndrome-intellectual disability; is a Polymalformative genetic syndrome with increased risk of developing cancer; is a Rare constitutional aplastic anemia; is a Genetic pancreatic disease; is a Syndrome with congenital neutropenia as a major feature

Associated genes (3):
- SBDS (SBDS ribosome maturation factor): disease-causing germline mutation(s), PMID:20301722
- DNAJC21 (DnaJ heat shock protein family (Hsp40) member C21): disease-causing germline mutation(s), PMID:28062395
- EFL1 (elongation factor like GTPase 1): disease-causing germline mutation(s), PMID:28331068
